# molecular condensate scaffold activity

Organism: Arabidopsis thaliana
Source: Gene Ontology annotations
Aspect: molecular function
Evidence codes: IBA biological aspect of ancestor; IDA direct assay; IMP mutant phenotype

Binding and bringing together two or more macromolecules in contact, permitting those molecules to organize as a molecular condensate.

Genes annotated directly (8):
- AKRP (ankyrin repeat protein): enables, IDA PMID:32169217
- AT5G05210 (Surfeit locus protein 6): enables, IBA
- AT5G23680 (Sterile alpha motif (SAM) domain-containing protein): enables, IDA PMID:42203875
- EMB506 (Ankyrin repeat family protein): enables, IDA PMID:32169217
- GRL (transcription activator): enables, IDA PMID:36797349
- SGS3 (XS domain-containing protein / XS zinc finger domain-containing protein-like protein): enables, IMP (part of siRNA processing; occurs in cytoplasmic ribonucleoprotein granule) PMID:36640363
- VCR (varicose-like protein): enables, IBA
- VCS (Transducin/WD40 repeat-like superfamily protein): enables, IBA

Identifier: GO:0140693
Synonyms: phase separation nucleation activity; phase separation nucleator activity
Parent terms: is a protein-macromolecule adaptor activity
